Organism: Homo sapiens
Source: ChEA3 tissue library, upper GI
Content: genes co-expressed with the factor in samples of this tissue

Co-expressed genes (300):
INS-IGF2, LMOD2, WFIKKN2, RP4-673D20.6, HNRNPA1P2, RP11-751K21.1, MAGEB16, RP1-20N18.10, VN1R12P, AP000949.1, STRADBP1, FAM90A3, FAM90A18, FAM90A19, FAM90A16, FAM90A9, CUBNP2, FAM90A14, FAM90A5, RP11-374M1.10, FAM90A15, INSM2, RPS24P7, LRRC77P, RP11-613C6.4,
TSHB, PTTG3P, CICP9, GLIPR1L1, CBY2, CTB-85P21.1, CTSLP8, EVC2, RYKP1, SEPHS1, ITGBL1, ERLEC1P1, HNRNPA1P36, RAG1, USH2A, MEI4, RCAN3, SHISA6, RP13-347D8.7, RITA1, RCN1P2, SIGLEC14, LAP3, AGAP10P, RP11-166J5.1,
FCRL3, RPS6KB2, BMS1P4, RNF32, RP11-383G10.3, SEC22B, NCOR1P1, ZSWIM9, CTXN2, RAB44, RP11-756A22.7, RP11-64C12.3, RP11-356M20.2, RPL13AP20, ANKRD18DP, TXNL4B, ACSM5P1, DGAT2, DUXAP9, AC018804.6, TCAF2P1, BEND3P1, FAM25G, HCG27, NPM1P18,
SCRT2, RP11-697N18.3, CNOT7P2, MTCYBP4, RPL21P6, SUCLA2P1, DDI2, HAUS5, SUGT1P1, ABCB1, CHMP4A, RP11-815J4.6, SCAMP1, AC090958.5, LRRC74A, RP11-319C21.1, SMARCA4, RP11-104G3.2, PINK1, AL078584.1, MICE, TBC1D14, NDUFV2P1, CTD-2083E4.5, BX004987.1,
GS1-259H13.13, TBC1D26, OR7E14P, UBXN8, PARG, VPS11, RP11-23J9.7, XX-FW81066F1.2, HNRNPA1P33, R3HDM2, C4BPA, RP4-614O4.11, ABCB4, INCA1, SLC30A5, TRBC2, SPDYE2B, RP11-27I1.4, IDSP1, AC007228.8, RP11-322E11.6, RP11-605P22.1, AF001550.9, RP11-356O24.1, TRGV4,
DDIT4L, RP11-702H23.2, RBBP4P1, WHR1B, RP11-58C22.1, IFITM4P, KIF14, TMSB4XP6, KRTAP5-2, PGBD4P3, PDZK1P1, CDIPTOSP, RP11-403I13.4, AC114737.3, CTD-2285G11.1, RP11-193F5.4, RP11-96A1.4, TRBV27, RP11-645C24.4, RP11-1036E20.7, PKD1L3, TUBA3E, RP11-551L14.8, CYP4A26P, RP11-495P10.10,
PPP1R2P1, OR5BT1P, RP11-403I13.9, AC010642.2, AP005242.1, OR6E1P, ACOT6, RP11-369J21.13, RP11-23J9.6, MT1DP, AL450992.6, RP11-84A14.6, ANTXRLP1, OR52V1P, C5orf67, CLDN34, RP11-1221G12.2, RP11-69H7.2, GPR79P, SIGLEC22P, RP11-458D21.5, TTN, OR5BK1P, RP11-265D19.6, AC007272.3,
RP11-132M7.2, MT1CP, RP11-141C7.5, RP11-392E22.5, OR7E28P, RBMY2CP, RBMY2DP, NBPF5P, CH17-478G19.2, SAA4, AC003958.1, KRT41P, DPPA2P4, RP11-690I21.3, RP11-403F21.4, KLF17P2, AQP2, RBMY2BP, REG3G, RP11-15B24.3, RP11-157L3.6, OR8T1P, TSSK1B, RP11-231I13.2, NBPF7P,
RPL29P23, LDC1P, TRGV5, RP11-119F19.4, RP3-511B24.5, MYBPC1, XXBAC-BPG32J3.20, VXN, AC096579.13, DEFB109B, IMPA1P1, RP11-303G3.6, OR5BA1P, RP5-1173I20.1, HHATL, ANKRD20A17P, RP11-236F9.2, RP11-885B4.2, SLC25A24P1, TRGV2, SAA2-SAA4, PCBP2P1, PPP1R2, RP11-262H14.11, FRG2KP,
BEND3P3, TSSK2, PFN1P10, RP11-274B21.13, CTD-2547E10.6, MRPS6P2, RP11-403P17.5, OOSP1, TRGV1, AC144568.4, AC131097.4, SNX18P26, HCG22, PARP4P3, XXBAC-BPG181B23.6, IGKJ2, FAM90A12, RP11-73B2.6, FGL1, RNF2P1, KRT73, CYP4F25P, RP13-228J13.10, OR1H1P, ANTXRL,
NIPA2P1, NUP210P3, STAP1, UMOD, IGKJ1, CEACAM20, AC055876.1, RP11-192N10.2, RP11-506K19.1, GRIFIN, RAB40AL, C3orf85, SPATA20P1, UBE2L4, SPTLC1P1, RP11-402G3.5, SERTM2, AP002884.2, RBMY2AP, RP11-100G15.12, ADAM21, PRSS51, SFTA3, RPL23AP1, MED28P7,
AGAP13P, RP11-402G3.3, HNRNPA1P14, IGHGP, AC027682.1, HPD, RP11-55J15.2, GCSHP3, RNY4P13, NUS1P2, BMS1P7, AC007389.1, MYH7, RP11-404P21.9, CACNA1S, DMRT1, RP11-440I14.4, SUV39H1, CKS2, RP1-172N19.1, RP11-12A20.11, AC004381.8, OR6F1, BP-2171C21.2, DUXAP8

Transcription factor: THAP9 (THAP domain containing 9)
